Set: slx1-slx4 complex
Species: Homo sapiens
Database: Harmonizome dataset COMPARTMENTS Curated Protein Localization Evidence Scores
Description: A heterodimeric protein complex that possesses an endonuclease activity that specifically cleaves certain types of branched DNA structures; because such structures often form during the replication ribosomal DNA (rDNA) repeats, the complex plays a role in the maintenance of rDNA. The subunits are known as Slx1 and Slx 4 in budding and fission yeasts, and are conserved in eukaryotes. (Gene Ontology, GO_0033557)
Set type: cellular component
Association: protein-cellular component associations by integrating evidence from manual literature curation
Measurement: association by literature curation

Genes (2):
SLX1A SLX4
